Set: CEBPB
Organism: Homo sapiens
Source: Harmonizome dataset ChEA Transcription Factor Targets
Set type: transcription factor
Association: target gene-transcription factor associations from low-throughput or high-throughput transcription factor functional studies
Measurement: association by data aggregation
CCAAT/enhancer binding protein (C/EBP), beta. This intronless gene encodes a transcription factor that contains a basic leucine zipper (bZIP) domain. The encoded protein functions as a homodimer but can also form heterodimers with CCAAT/enhancer-binding proteins alpha, delta, and gamma. Activity of this protein is important in the regulation of genes involved in immune and inflammatory responses, among other processes. The use of alternative in-frame AUG start codons results in multiple protein isoforms, each with distinct biological functions. [provided by RefSeq, Oct 2013] (NCBI Entrez Gene Database, 1051)
Link: http://www.ncbi.nlm.nih.gov/gene/1051

Genes (1742):
GABPB2, PHGDH, FOXO1, GALNT14, RCHY1, CAPN11, MAT1A, GLTP, FOXL2, EBAG9, RAPGEF6, NPTN, C1R, MAB21L4, ABTB2, IYD, GABARAPL1, SRSF5, UBE2N, CXCR5, MEX3B, SRSF9, VSIG8, PLA2G3, MRPL35,
ADAM1B, CLEC4E, SRPRB, BCL2L10, TUBA1A, RFX2, TSLIG3A, TGFB2, IDS, EIF3B, BCCIP, MEIS1, COTL1, PNMA3, OXR1, VANGL1, ANXA9, MXI1, SNX15, BTN1A1, GNAT2, CLCF1, VNN3P, MIS12, NEURL4,
OR52A5, FASLG, SMCR8, ZFPM1, SENP3, AK4, ITGA7, ATP11A, CDCA2, GINS1, C2CD4C, EMC10, SLC6A4, LGR4, C16orf86, STK11, IL3, NOD1, CDC25A, FCGR1A, CASP6, VMP1, CCDC22, ORM2, CATSPER4,
NAT10, HJURP, SNORD2, LOC102723903, MED20, CEP128, TYW2, B3GNT1, NDUFA11, MXD4, SIGLEC1, SDHAF2, OR10H3, RTN4RL1, RET, SLC25A25, SDC1, KCNN3, RCN2, CALCA, GCHFR, B3GNT3, PPIP5K2, DPEP2, TMEM245,
BCO2, KDR, TSLIG1, PHF12, HVCN1, CGREF1, S100A4, RAB3IL1, ADCY9, CZIB, HCRT, TRMT10A, MAP3K11, TST, GADD45B, MIGA2, DNMT1, BUD31, CD320, HLA-A, USP2, MYL6B, CBR1, JMJD8, CAPZA2,
MKS1, NUDT13, RD3, H3C8, NRG4, ZBTB25, HHEX, WDR90, SYNJ2BP, GBP2, UBXN1, EIF3G, CNOT9, SERPINC1, NUAK1, OR52N4, ENKD1, TMEM144, R3HCC1L, SNORD90, STAT4, FOSL1, ATMIN, ROR1, TTC33,
UBL3, EMC7, PNPT1, CCDC47, FAS, KCNK5, PLPBP, CBFA2T3, PRMT2IP, ACBD4, SP140, TNIP1, IL20RB, DARS2, ECEL1, SYNDIG1L, ATAD5, F10, CNOT8, PRND, TRIM46, ZNF174, NDUFAF7, CHST12, HEXIM2,
STXBP6, CACNA2D3, CREG2, ITIH4, GTF3C2, RAB29, PITPNB, CHCHD6, RBPMS2, SMARCA5, MAP1B, C19orf44, GRIPAP1, SDR42E1, AIRIM, DUOX1, RTN4, GAS7, CDNF, XRCC6, PRR13, P4HA1, EFNA2, GNB3, SERPINB2,
HNRNPUL2, CUL2, SIL1, LRRC8C, ITPRIPL1, SRFBP1, ANKRD49, NFE2, TCAM1P, SLC29A3, CHURC1, CCDC88A, ARHGAP45, TSPYL2, MRPL11, TTC9C, C17orf107, MRGPRX2, SEC14L5, YBX2, FNBP4, VEPH1, MYO1C, ZFYVE26, ASXL2,
MAEA, MRPS10, GCNT4, CDO1, STX11, ESYT2, COQ8B, SRRM2, MRPS11, PIGM, CNR2, IZUMO4, UNC45B, GBA1, MAP4K5, AGER, VASH2, CD302, GANC, NT5C, MIR135B, GUCY2C, SCIN, CBX5, FSCN2,
PCDHGC4, SMYD3, SNORA21, TULP4, GEMIN8, AKNA, TNNC1, RPE, DNAH1, CSGALNACT1, PIM3, RHOH, ACTA2, ANAPC11, GSTK1, LTA4H, ZFR2, MIF4GD, ZC3H14, PCBD1, FGF21, FOXO3, SMARCAD1, ATG16L1, AREL1,
SEMA3G, MS4A7, LRRK1, TUBD1, HOOK2, RPS14, CEP170, TGIF1, DAXX, MAP7D3, TREX2, NAA25, WDPCP, OPA3, TNFSF15, TTC19, MTMR6, TBXAS1, SLC38A10, MED8, CAMTA2, BCL6, CD28, MMUT, NEPNP,
CNPY2, BIN1, NAGS, SLC23A1, KDM6B, PROX2, ING3, XPO5, GCNT3, CASP1, SGTB, ANKRD45, UOX, MTVR2, SLC38A2, TBC1D5, NASP, SIPA1L3, PELI1, TRIR, DYNLRB1, ST7, KLHDC9, MRPL46, LOC100129361,
TRPV2, GPT, NUDC, RABIF, PRKX, OVOL2, GCNT2, SLC1A2, SHISA5, SNORD87, ADGRF4, EID2B, MIR21, MMP8, SERPINA9, MTRF1L, TMPO, MYCBPAP, ATP2B1, ZBTB1, ZMYND8, CLDN23, MAP3K8, PM20D1, TCF25,
BAHD1, PIGW, COQ5, TSPO, CIMIP2B, XRCC5, CATSPERG, TP53INP2, GFPT1, UBTD1, KANK3, MRPL21, GSDMA, ROCK2, RUVBL2, MPG, ZMAT5, MIR186, ZNF729, NCKAP1L, C10orf62, DGKZ, SPATA7, CEBPB, NKD2,
SCOC, UGT2B10, ADAMTS6, USP21, FFAR4, NKAPD1, NOTCH3, CDKN3, LIME1, FYRD1, STOX2, NRN1L, SRSF3, UGT3A2, FOXJ1, BTN2A2, EPAS1, CANT1, HSD17B10, PER1, SPRY4, MATN3, AZIN1, AMBP, FADS1,
SLC16A7, FABP12, LUC7L, PHLDA1, THOC1, ZER1, CCDC97, UTP4, FN3K, CKS2, METTL13, LPXN, NAGLU, ALDH6A1, NFAT5, CFAP210, SPINT4, MRC1, UQCC1, SOX6, APP, SNX20, LECT2, AAAS, SALL1,
WDR11, SPAG4, CCL4, PIK3R5, ATF3, TPRN, LILRB4, IFT57, ENO3, NOS2, CARM1, CD47, CYRIB, KCTD5, GRN, RAB7B, ARHGEF28, NOSTRIN, TNFSF13B, CDC25B, ST6GAL1, CTU2, MYL6, TMCO4, NEU2,
CPEB4, PAQR7, ACHE, CPT1B, ITPKB, DLD, PHOSPHO1, CIROZ, WIPF2, ANKRD6, SHD, DLGAP2, RANBP2, LOXL3, CELF5, ZDHHC18, ALOXE3, COQ2, QDPR, ADIPOR1, TGM5, GNAI3, KCNK13, THBD, COL10A1,
AFG2A, PPIA, AGTRAP, ABCA2, FBXO48, CORO1B, SELL, TMIGD1, COL7A1, TEX14, PPP1R13B, AGBL5, PCSK7, TRIB1, QTRT2, NME2, TDRD7, USP27X, ENTPD7, TBC1D22A, MMP28, TMEM229B, TAFA3, SGSH, UNK,
PPP1R15B, SMARCD2, AQP8, SPON1, GCC2, RAB1A, TNIP2, IFI30, LARS1, COXFA4L3, RBM34, AHNAK, FABP9, NOTCH1, ADIPOQ, CNTROB, SLBP, IL27RA, FAM53A, TNXB, SERPINI1, TECPR1, GRIP2, HABP4, SERPINA3,
PTPN2, SLC4A9, ZRSR2P1, CLCNKA, MAGEH1, ZNF746, PDCD1LG2, XIST, GSTM2, AURKB, DYNLT2B, AP5S1, ZNF205, COG8, CEP15, RNF24, METRNL, NLRP5, FANCA, KCNAB3, DENND6B, EPHB3, IARS1, BACC1, STAT6,
MIR379, C1orf115, WDR18, CLHC1, FBXO24, E4F1, MMP27, SIN3B, GOSR1, B4GALT6, YTHDF1, EPM2AIP1, RGS19, OR9A4, PHF23, ISG20, RAC1, HPGD, EXOC6, PPP1R14D, MTHFD1L, RXRB, RNFT2, TARS1, NOL4L,
RND1, ENPP4, ANKRD42, GTF2H4, APOB, CALB2, RBP7, SNORD7, RAPSN, TNFSF12, HMG20B, ZRANB3, TMEM115, CHPT1, RHOA, ARHGEF37, SNORD49B, NDRG4, CPLANE2, TMEM247, RIOK2, GRK2, MALAT1, PROC, PPP1R11,
FGL2, STK25, B9D1, SRPK1, RDH11, ZSCAN10, RAD51D, ZNF420, ZNF664, RAB17, SRF, EIF3J, NR3C1, ARMC8, NUP35, DGAT1, UBR4, COX6A1, HLTF, COPS4, GPR3, CDCA5, TBP, ATCAY, HES5,
TSPOAP1, SUV39H1, FMNL2, WDR24, C4B, FBXO41, TMCC1, ECSCR, BORCS6, ALOX12, SLC3A2, CCNB1, LZIC, SMAD3, IRAG1, PLD2, PTGES, DTL, PFDN5, SYNPO2, F7, UBB, MTERF2, ACTR3, MYD88,
ZFP1, GP5, CYBC1, NGEF, SCARNA6, PCK1, TMEM109, NUDT21, MRPS18A, ADAMTSL5, ITGB2, PSMD9, F9, CLP1, INSIG2, MMP21, ATP6V1C1, CRIPTO, ETF1, ATP13A3, RETREG3, TCN2, TOMM6, STAR, DHRS13,
CADM3, UNC45A, ADGRE4P, CLN8, OR4M1, MTMR4, TATDN2, GCC1, ASPG, PEF1, SLC26A6, TBC1D14, DOCK5, TAF1B, IGFALS, SYT11, MTMR11, RAB43, CBX4, KGD4, EIF2AK3, PHKG1, CREB5, EFEMP2, NFKBIL1,
SLCO2A1, GLDC, DHPS, MIR185, RASGRP2, ACKR1, TMPRSS9, ING1, PSAP, TCF12, CAPN2, SCARB1, NCBP3, USF1, TOMM20L, SF3B2, SOAT2, MYO1A, DRG2, HCAR2, MPHOSPH9, RCC1, C1RL, TREH, BEST1,
BBS5, IL36RN, CLASP1, MED9, TBX21, ELAPOR1, MARVELD1, TDRD9, FMNL1, TMCC3, SERPINB7, ALPK3, SLC10A1, MAPRE3, OR51S1, TP53BP2, KLF6, AXDND1, APOF, ABCC3, TPSB2, SLC39A7, PIGV, BTBD17, DPYS,
NQO2, ENTPD6, NPY, DTX4, ANK2, TIMM8B, GRAMD2A, MED7, TMEM126B, KNG1, FRMD8, FGFBP3, OR51E1, THEM4, ITM2B, PYM1, CNP, P2RX3, ANKRD40, GPBAR1, CD300LD, CFAP57, FOXF1, CLEC10A, CYB561A3,
LY6E, COX7A2, GPAA1, SNX12, SH3GL3, SON, PCBP2, MNT, RAVER1, TPD52L3, CCDC180, PDC, MTO1, MXRA7, BLOC1S4, SSB, CCL2, PIP5K1C, TMX4, EEIG1, RBM39, RAB4A, CARMIL2, EWSR1, MAGOHB,
MNAT1, RPL3, PLD1, NHLH2, CATSPERH, BRD2, HMGB2, NDUFS8, TMOD3, MRPL28, THUMPD2, DEGS1, SNHG5, THBS1, MIR758, ZNHIT6, HCFC1R1, CCNF, SCARNA17, HDHD3, METTL18, DLGAP4, RNF26, ABCF2, CDC42SE1,
CLCA4, POLR3GL, TTC36, FAM174A, ATOSB, CWF19L2, PHF14, BAD, MC1R, TTC39A, CCNDBP1, SNRPE, ASAP1, INPP5K, GBGT1, HMGCS2, HGF, RPP14, INPP1, C1QTNF4, SLC35G6, PI15, DHRS2, IP6K3, EDEM2,
UGP2, ACOXL, CIZ1, TAF15, OS9, RNF20, AQP9, APMAP, ZNF212, POLDIP3, MCEMP1, KAT7, SDHAF3, LYST, CARS1, MIR103A2, HMOX1, SLC12A6, SLC25A45, S100PBP, BCL6B, ARHGEF11, LARP1, DCUN1D3, CHRNA9,
VAMP5, PAPLN, FYB1, CLIC6, SERTM1, ZAP70, MIR29A, ALLC, DUSP18, DHRS9, OCIAD1, TAGLN, PPA1, C3, ANK1, HJV, RCN1, CTNNBIP1, POM121, ITIH3, ATOH7, RNF180, LCP1, TFEB, ICA1L,
SST, LARP4B, SEMG1, PRR23A, UBE2V1, ZHX2, NDRG3, KLHL12, S1PR4, SLC6A18, SEC16A, MLXIP, LMAN1L, OR2D2, SLC71A1, TRMU, DUOXA1, GPM6B, POLR1A, LYRM9, TGM1, CDH15, MIR511, PCYOX1, TRAPPC4,
SNHG11, WEE1, PPAN, PDE6H, FAM149B1, RHOBTB3, MAML1, SETDB1, MYB, CHST5, DRAM1, SETD5, TATDN3, FANCL, UCK2, MGAT5, EXTL1, ZZEF1, WDR19, SECISBP2, OGFOD2, EIF2AK2, SIPA1, DNAJC28, KIF1B,
GAR1, SLC31A1, PDHX, OLR1, MIEN1, TARS2, HARS1, PSME3IP1, COX14, FYCO1, ADH4, GNG3, TMEM121B, NIBAN2, OSCAR, H3C2, ATP13A2, SCN3B, SKI, LMO4, ARHGEF33, LRG1, PGLYRP4, POLE, GAA,
MLLT1, FBXL21P, DLC1, MGRN1, CDK17, VPS11, TWF2, ZNF219, FBXL6, SERPINA12, OSM, ANKRD52, RAB37, DERL2, CRYGD, SSH2, BATF2, THUMPD1, FEN1, PTMS, NCOA6, ADORA2B, ACP2, ITPRIP, PIGX,
SNORD64, NPL, SMPDL3B, NOL7, RAB8B, TBC1D10C, TAF5L, BECN1, ARHGAP26, ADAM28, AMD1, KNOP1, C12orf57, CARNS1, PCID2, SLC33A2, UNC93B1, ANO6, FLRT3, C9, FNBP1L, CLUH, DUSP12, JPH2, SLC1A4,
TRIM39, ACY1, DSPP, URAD, EVI2A, ENKUR, PI4KA, FBXO22, KLHL27, IFT80, AIM2, SSMEM1, TRIM75, CHEK1, OXCT1, SPATC1, WDR70, TTLL1, DTNBP1, SLC25A24, MAP10, PLEKHG6, RCC2, ZUP1, DCAF15,
MLLT11, LIPC, CSNK1G1, ZNF316, REEP5, GPSM1, NHERF1, SLC20A1, ZNF672, SPDL1, CCDC122, EHD1, ARID3A, INSYN1, TMEM72, GPR84, SZT2, POLR3H, ELAVL3, ETV6, SMARCC2, FBLIM1, TF, HS3ST2, UGT1A9,
CUEDC2, XPA, SCTR, PYGO1, HNRNPH1, CBX8, OOEP, TNFRSF11A, EIF4A1, SNORA17A, TRA2A, SNX22, THRA, ABCA17P, MCIDAS, GPR137C, NIFK, TRMT44, NISCH, SCGB1A1, CDC6, IFT172, NUDT15, CDH3, GNA13,
IGHMBP2, FBXL12, PLA2G2E, GFRA1, CREB3L3, CDK2AP2, COQ8A, CHST3, TRIB3, TMED7, DNAJC7, PDS5A, ABHD5, LIN54, SF3B4, DIRAS2, FLYWCH1, DPP3, JMJD6, CDPF1, HMBS, KRAS, NAE1, F2, DNAAF2,
DBNL, ZFP14, PEDS1, CHD2, ZSCAN30, COL23A1, SMG8, GON4L, MAN1B1, KDM1B, HSD17B8, CHIA, AP2M1, COMMD5, UQCR10, PDIA4, DLEU2, TP53, GARIN1A, ALDH3B1, CEBPE, APPBP2, HAX1, ALKBH5, DNAH8,
RPRD1B, GGA3, CHRM3, GCNT1, H2BP2, ANXA3, ARHGEF2, AKR1D1, DHRS7B, ORMDL2, ABHD3, TMEM52B, ATF4, ATP8A2, TNFAIP8, DUSP28, CANX, GPR61, NUFIP2, BMF, CLEC4D, CPB2, ANKRD34C, NARS1, TMEM25,
ITGA8, IGF2BP2, GJA10, CELA1, HTRA2, DUSP16, TGFBR1, CACYBP, FCRLA, PCSK9, ASGR2, OSBPL8, MMP13, ELMOD3, PNPLA8, ZNF213, CD79B, ATP6V1F, SOAT1, KCNE2, ACAA1, SLC25A26, HES7, ORM1, AASS,
LYRM7, ITSN1, UGT1A10, FAM174C, HEATR9, TRIM56, ANP32E, PRCP, CCDC158, PRR15L, PCSK1, AOPEP, NAP1L1, RPL3L, FAM161B, NR4A3, RBKS, DCLRE1C, IL10, MIR543, GTF2E2, MIR130B, POMGNT2, HNRNPF, LILRB3,
COL27A1, IL15RA, TNFRSF1A, RPS6KB2, NPAS2, PRMT3, CLEC12A, AP2B1, PRTN3, RUFY4, MST1, IFRD2, OR2B6, BHLHE41, ELP4, SLC49A3, MERTK, AIP, WDR41, TEX44, BACE1, GRIN3B, BAIAP2, SAXO6, EIF2AK4,
LRRC61, PPP2R3C, SNRPC, CD300C, AGPAT1, TEKT3, EXOSC4, HSPB8, CSNK1D, PLEKHH1, PSMB6, TPPP, SLC46A2, CISH, GGA1, AZGP1, GFM1, VTN, RHOT1, ADAMTS7, ZNF384, AMER2, CCDC51, PTPRO, PTP4A1,
C9orf85, INSRR, PPARGC1B, RBM47, NLRP3, AGBL3, NOD2, DSE, TTI2, UROS, IFT20, QTRT1, TTC39C, MAP3K14, PRR3, DNAJC5, PXYLP1, SCO1, DMP1, CDH23, FBXO47, STEAP4, AVPI1, RECQL5, CNPY3,
CXCL16, IQCC, TMCO6, EBF3, HPX, CFL1, MED30, CYSRT1, TREM2, FDXR, ZNF18, GCKR, PEX3, GPRC5C, COL1A1, C1QTNF1, SH2D2A, UGT1A1, SNRPD2, MAP3K3, GPN2, CPN2, TRIAP1, GNAQ, PIP5KL1,
MIR504, AQP3, SFPQ, SLFN12L, SMARCD1, MATN4, POLRMT, RPS19BP1, IRF5, CMAS, NUF2, MIP, SPTBN1, NF1, ACTL10, IRGM, TEKT4, SF1, CELA2A, CES1, FABP5, MCAM, CFAP96, RNF40, IKZF1,
NPHS2, CD9, SNHG12, MTBP, FRG1, PLXNA1, CACNA1S, ST3GAL4, DOCK8, TMEM33, MMP12, TMEM231, FAIM2, CBX1, CXCR1, TAF1D, TBC1D23, TLR1, PTGIS, MARVELD3, SLC25A11, RPS24, MYO1E, FNIP2, CARMIL1,
BACE2, CMTR1, RELL1, CKAP2L, XKR7, SNAPC2, SCIMP, SAMD8, ZHX1, SEMA3B, TTC24, TAF8, P2RY14, DRC10, PRSS45P, OR51B2, FBXO34, APOBEC1, ANAPC1, GABARAP, HAAO, LIN28A, MDP1, GRB2, SLC30A2,
NAA80, HMGN5, PDXP, DQX1, TMBIM6, DNAAF10, CTRL, KMT5A, CDH16, ARMC1, ZBTB48, VWF, CYP51A1, EPHB4, INTS4, CTSK, ACAT2, BATF3, CD300LB, SPIC, MRPL33, MET, TSPYL3, EGR2, SET,
CCDC85B, LFNG, RRP1, MPHOSPH10, GNL2, PTCD1, TRIM8, CCDC69, SLC26A2, TMEM216, RAB42, TNFAIP6, DNAI7, NBEAL2, DPP8, HAUS6, SNAPC5, CLEC5A, NEAT1, CCDC86, KAT8, NDST1, BHLHE23, BAIAP2L1, SACK1F,
RPRD2, FGD4, ZNF627, SYNC, FZD7, METTL21C, HSD17B2, TXNRD3, ZDHHC5, BTBD2, VPS37C, GAN, CXCR6, SNORD83B, UBE4B, IL17B, NMNAT1, LTBP4, NT5C3A, RPL10A, CCL1, ARF5, STRIP1, TFRC, TRIM16,
IL10RA, C4orf17, VOPP1, EVI5L, SMAD6, NR1H3, GADD45G, COQ9, XBP1, H4C14, TTLL13, CTDNEP1, IL17RE, PPM1F, RHBDL1, PCDHGA5, SELENOP, TNFAIP3, PDRG1, CCR3, UQCRFS1, IFT38, GSN, WDR31, SEMA3F,
PRKAG1, PLEKHO1, HNRNPK, ARHGAP27, C10orf53, OGG1, VPS35, LDB1, MMP19, GAS2L3, VASN, CCT4, ZNF226, TRIM14, COMMD4, SH3PXD2B, IFT56, SDHD, PYGB, DYRK3, DZIP1, LAMP1, PISD, FAM3B, MBD2,
NECTIN4, SHQ1, PITPNM1, SLC22A7, MPO, CS, KLHDC10, CLPS, LCP2, BCL2L13, DVL2, NARS2, SLC35A4, RASAL2, TMEM53, GAPDH, MIR142, TBC1D8, MYO1G, HM13, FKBP15, GRINA, MPZL2, HP, TFEC,
RNF166, SPTY2D1, C20orf173, HMGB1, MIR499A, SEPTIN8, LMNB2, TLX2, ZZZ3, CNPPD1, TRIO, PIWIL4, FXYD4, ANLN, MLEC, FAM120A, RUNX1, RGS1, RPIA, COX15, SPMIP10, SLC35G2, FAM76A, SLC16A10, JAGN1,
PHB1, CEMIP2, SENP2, RAB20, DLX2, GPC3, PNKD, CNIH4, TOMM20, KLHL23, MIR22, ASH1L, PPP1R14B, TIMM22, LYN, ISLR2, CCT7, CAPRIN2, AQP12A, CENPU, INPP4B, PEX2, AMT, TXLNA, AMZ2,
PPIL6, DNAL1, SAMHD1, CIMIP4, RUFY1, CAVIN1, SDCBP, TUBA1C, BRF2, OXNAD1, DDIT3, GATA5, MDK, FCGR2B, DSN1, SLC34A2, CACNB1, IL1R1, LYZ, PLEKHM1, ENY2, TNRC6B, FPGS, SF3B5, GART,
IGSF9, MDFIC, TMEM134, PDLIM4, PLEK, CASP4, TMPRSS7, ZNF616, PABPC1L, PPRC1, PLEKHF2, CSF2RB, TTL, PITPNA, TPT1P1, ADRB2, TLE5, GALNT10, STK36, RBM12B, SSH3, ABCC5, MANBAL, TMC8, MAN1C1,
PRR11, C4orf36, VWA3A, C1S, IFT27, SLC61A1, TALDO1, CLMP, AGPAT5, SH3BP5L, POLD4, GADD45A, ROMO1, TFE3, PIK3C2A, CCDC28B, RELA, CD300A, NAXD, CLEC12B, IFNA4, TMEM154, EPS8L1, PPT1, ZP3,
BCL2L1, CYTIP, USP48, SDK2, MAP4K2, WDSUB1, KLRB1, B4GALT3, DUSP1, ATP5IF1, PRR29, NLRP12, CCL7, IGFBP7, LONRF3, DPAGT1, NINJ1, TOR4A, FIP1L1, APBA3, GBP4, ATG4D, ADPRS, RPN1, PPME1,
TIGD4, UNC5A, NHLH1, WBP1L, MRPL55, RTP2, KXD1, TUBA1B, EIF2S2, STBD1, STAMBPL1, PGK1, PTPN13, DIO3, ANXA6, PRSS23, ZNRF2, UBASH3B, MIS18BP1, SERPINB5, VIM, GTF2B, CYP17A1, NCF4, KHK,
SRARP, NCKIPSD, ACOT4, GNL3L, EVA1B, BGLAP, CSNK2A2, ABHD15, IRAK3, PRKD3, DNASE1L2, TGFBR3, ZKSCAN3, LZTFL1, WFDC11, SLAMF9, VPS28
